COL4A3BP
Homo sapiens, Harmonizome dataset PhosphoSitePlus Substrates of Kinases

collagen, type IV, alpha 3 (Goodpasture antigen) binding protein. This gene encodes a kinase that specifically phosphorylates the N-terminal region of the non-collagenous domain of the alpha 3 chain of type IV collagen, known as the Goodpasture antigen. Goodpasture disease is the result of an autoimmune response directed at this antigen. One isoform of this protein is also involved in ceramide intracellular transport. Three transcript variants encoding different isoforms have been found for this gene. [provided by RefSeq, Jul 2008] (NCBI Entrez Gene Database, 10087)

Link: http://www.ncbi.nlm.nih.gov/gene/10087
Set type: kinase
Association: substrate-kinase associations from low-throughput or high-throughput phosphoproteomics data
Measurement: association by data aggregation

Genes (1):
- COL4A3 (collagen type IV alpha 3 chain)
